Organism: Homo sapiens
Source: Harmonizome dataset GO Biological Process Annotations 2015
Set type: biological process

Genes (71):
- RUNX3 (RUNX family transcription factor 3)
- KRT25 (keratin 25)
- PDGFA (platelet derived growth factor subunit A)
- TNFRSF19 (TNF receptor superfamily member 19)
- FGF10 (fibroblast growth factor 10)
- DNASE1L2 (deoxyribonuclease 1 like 2)
- TP63 (tumor protein p63)
- PSEN2 (presenilin 2)
- AARS1 (alanyl-tRNA synthetase 1)
- SAV1 (salvador family WW domain containing protein 1)
- RUNX1 (RUNX family transcription factor 1)
- RBPJ (recombination signal binding protein for immunoglobulin kappa J region)
- TFAP2C (transcription factor AP-2 gamma)
- SNAI1 (snail family transcriptional repressor 1)
- FZD6 (frizzled class receptor 6)
- SOSTDC1 (sclerostin domain containing 1)
- APC (APC regulator of Wnt signaling pathway)
- FZD3 (frizzled class receptor 3)
- DKK1 (dickkopf Wnt signaling pathway inhibitor 1)
- CTSV (cathepsin V)
- FUZ (fuzzy planar cell polarity protein)
- FOXN1 (forkhead box N1)
- SOX21 (SRY-box transcription factor 21)
- INHBA (inhibin subunit beta A)
- CELSR1 (cadherin EGF LAG seven-pass G-type receptor 1)
- HOXC13 (homeobox C13)
- FGFR2 (fibroblast growth factor receptor 2)
- KRT84 (keratin 84)
- DBI (diazepam binding inhibitor, acyl-CoA binding protein)
- VANGL2 (VANGL planar cell polarity protein 2)
- CD109 (CD109 molecule)
- ALX4 (ALX homeobox 4)
- FOXQ1 (forkhead box Q1)
- RELA (RELA proto-oncogene, NF-kB subunit)
- FST (follistatin)
- ZDHHC21 (zDHHC palmitoyltransferase 21)
- CDH3 (cadherin 3)
- SMO (smoothened, frizzled class receptor)
- NOTCH1 (notch receptor 1)
- WNT10A (Wnt family member 10A)
- NGFR (nerve growth factor receptor)
- KRT17 (keratin 17)
- LRP4 (LDL receptor related protein 4)
- ACVR1B (activin A receptor type 1B)
- FGF7 (fibroblast growth factor 7)
- IGFBP5 (insulin like growth factor binding protein 5)
- SHH (sonic hedgehog signaling molecule)
- ATP7A (ATPase copper transporting alpha)
- DICER1 (dicer 1, ribonuclease III)
- LDB2 (LIM domain binding 2)
- DSG4 (desmoglein 4)
- SOX9 (SRY-box transcription factor 9)
- TGFB2 (transforming growth factor beta 2)
- KRT71 (keratin 71)
- INTU (inturned planar cell polarity protein)
- LAMA5 (laminin subunit alpha 5)
- EDAR (ectodysplasin A receptor)
- EDARADD (EDAR associated via death domain)
- SOX18 (SRY-box transcription factor 18)
- BCL2 (BCL2 apoptosis regulator)
- TGM3 (transglutaminase 3)
- APCDD1 (APC down-regulated 1)
- ERCC2 (ERCC excision repair 2, TFIIH core complex helicase subunit)
- CDC42 (cell division cycle 42)
- LDB1 (LIM domain binding 1)
- KRT27 (keratin 27)
- NSDHL (NAD(P) dependent 3-beta-hydroxysteroid dehydrogenase NSDHL)
- TMEM79 (transmembrane protein 79)
- CTNNB1 (catenin beta 1)
- FOXE1 (forkhead box E1)
- EGFR (epidermal growth factor receptor)

Set: molting cycle process
A multicellular organismal process involved in the periodic casting off and regeneration of an outer covering of cuticle, feathers, hair, horns, skin. (Gene Ontology, GO_0022404)
Link: http://amigo.geneontology.org/amigo/term/GO:0022404
